MAF (MAF bZIP transcription factor)
Homo sapiens, UniBind robust binding sites

Method: ChIP-seq peaks with a well-placed motif match, within 1000 bases of a transcription start site; from most of the collection's experiments

Genes with a site, most supported first (2715):
CDKN2C, TTC22, RNVU1-6, ENSG00000233396, AC239799.2, SPRTN, EXOC8, OLMALINC, ENSG00000289301, RESF1, ENSG00000255760, CCDC122, LACC1, ENSG00000214900, SLTM, PSMC5, FTSJ3, ARSG, AC017002.6, RNU4ATAC, ENSG00000265451, AL357033.3, SELENOK, ENSG00000289063, PCNP,
ARAP2-AS1, PIK3R1, POC5, LUCAT1, Metazoa_SRP, ARRDC3-AS1, ZNF3, PITHD1, ENSG00000290102, GADD45A, LRRC8B, AL596214.1, RTCA, ENSG00000224616, RNVU1-14, AC245014.3, RNVU1-27, DENND1B, LINC01353, PARP1, WDR37, IDI1, AL513303.1, ANXA7, GLUD1,
IDE, KIF11, MCMBP, RHOG, STIM1, STIM1-AS1, AC090587.2, LOC101929174, NINJ2, C3AR1, ENSG00000256552, CLEC7A, ATF7IP, H4C16, AC008147.1, LARP4, ESPL1, ALDH1L2, WASHC4, MAP1LC3B2, AC084018.2, ENSG00000279283, ENSG00000290808, ENSG00000259003, ENSG00000259054,
CDKL1, AL359397.1, ENSG00000258623, COX16, AF111167.1, ENSG00000289340, FOS, TC2N, ADSS1, C15orf61, IQCH-AS1, PKM, PTPN9, ENSG00000291212, AC124248.2, KATNB1, BLMH, AC099811.4, MRPL10, FEM1A, AC005523.1, ENSG00000288731, ENSG00000289246, ERCC1, Y_RNA,
MAP4K3, BCL2L11, ENSG00000278962, NMI, NAB1, PSMD1, FAM110A, SCAND1, RN7SL116P, GART, SON, RCAN1, CYTH4, SCO2, LOC124906209, MRPS31P1, SS18L2, LZTFL1, DENND6A, DENND6A-DT, 7SK, AC130888.1, ENSG00000290079, SH3TC1, CPEB2-DT,
ARAP2, LINC01258, ANXA2R, ANXA2R-AS1, ENSG00000248884, MTX3, SNX24, PCYOX1L, ENSG00000253618, E2F3, AL662873.1, LINC02569, MDC1, TUBB, LOC128092246, EEF1A1, CDK19, ENSG00000236591, ARID1B, RNU6-1136P, PSMC2, CYREN, VPS37A, CNOT7, LY96,
NDUFAF6, TUT7, BBLN, RN7SL371P, RNA5SP44, MACF1, NFIA, GBP2, LRIF1, AL360270.3, SH2D2A, PYHIN1, IFI16, NUF2, RGS5, LOC127814295, SUCO, FASLG, AL138778.1, LAX1, RASSF5, IL10, SEPTIN7P13, ENSG00000291068, LBR,
ITPKB, LINC01132, LNCATV, ENSG00000258082, ENSG00000289439, COX20, BX323046.2, ENSG00000229672, GDI2, AL596094.1, IL2RA, PRKCQ-AS1, NSUN6, KIAA1217, APBB1IP, CREM, ENSG00000290535, SEPTIN7P9, ENSG00000230555, ENSG00000289834, SRGN, C10orf105, SEC24C, LOC124902453, SUFU,
CCDC186, MIR2110, AL390236.1, TMEM41B, LOC124902629, ENSG00000289919, PSMA1, ENSG00000256206, FBXO3, ENSG00000255427, LPXN, NEAT1, TPCN2, BIRC3, BIRC2, ENSG00000288833, CASP4, POU2AF1, ENSG00000235286, ZBTB16, ENSG00000289230, ENSG00000289093, ETS1-AS1, C12orf57, RNU7-1,
U47924.2, CLEC2B, ENSG00000290048, RPLP2P4, PCED1B-AS1, MYG1, MYG1-AS1, PCBP2, SPRYD4, IL26, IL22, ENSG00000251301, CDK17, KCTD10, SPATA13-AS1, SPATA13, LINC00426, ENSG00000288767, ENSG00000288542, EPSTI1, TPT1, ENSG00000170919, GPR183, ENSG00000289904, GMPR2,
NEDD8, NEDD8-MDP1, GZMB, HEATR5A, HEATR5A-DT, GNG2, AL133313.1, ENSG00000289180, AC004817.3, ENSG00000269945, MIR7843, LINC02321, IGHVIII-13-1, ENSG00000175779, BLOC1S6, ENSG00000260170, AC090971.5, MIR6506, TNRC6A, ENSG00000261471, AC092120.1, WDR81, MIR22HG, PLSCR3, ZBTB4,
SNORD118, LINC02090, EVI2A, RFFL, CCL3, DUSP14, ENSG00000289110, KRT10-AS1, CLTC, AC091271.1, CYB561, PRR29, PRR29-AS1, ENSG00000290457, SRP68, MAFG, METRNL, ENSG00000176912, TGIF1, CTDP1, CTDP1-DT, AC068473.5, DOHH, LENG8, ENSG00000230515,
ENSG00000236790, AC092617.1, RRM2, MEMO1, PPM1B, ENSG00000273106, ENSG00000285542, AC012368.1, PCBP1-AS1, SFXN5, STAMBP, DGUOK, LOXL3, DOK1, LIMS1, ACOXL-AS1, AC012508.1, AC012508.2, QTMAN, WIPF1, STAT4, STK17B, PGAP1, GPR35, ENSG00000235151,
PDCD1, CPXM1, ENSG00000274949, AL035420.1, NORAD, EYA2, ZNFX1, ZFAS1, SNORD12C, ENSG00000274760, ENSG00000277830, ZNF831, SAMSN1-AS1, MIR155, GRIK1-AS3, SYNJ1, PAXBP1-AS1, PAXBP1, EPCIP-AS1, ENSG00000237945, ENSG00000159216, RPL36P17, Z82244.1, PLA2G6, SNU13,
C22orf46P, GRAMD4, LOC105377205, IL17RE, MLH1, EPM2AIP1, AC099541.1, LOC124906232, SUCLG2-DT, NSUN3, DHFR2, ZBED2, PLCXD2, AC093010.2, ATP2C1, SERP1, EIF2A, TIPARP, LINC00881, ENSG00000289409, ENSG00000224187, PI4K2B, SEPSECS, ENSG00000281501, SLAIN2,
TMEM165, SRD5A3-AS1, LOC100419046, CCNI, ENSG00000289496, GPAT3, AFF1, EIF4E, SLC7A11, MIR4799, SUB1, SLC38A9, ANKRD55-AS1, TBCA, AC123595.1, AC123595.2, LOC100289230, PJA2, IL4, HAVCR2, ENSG00000249738, MAT2B, LCP2, AL138831.2, ENSG00000288904,
LOC100130357, CMAHP, H4C2, HLA-E, GPSM3, BRD2, AL645941.1, FKBP5, ENSG00000290002, CD109, CD109-AS1, LINC02541, THEMIS, AHI1, AHI1-DT, TNFAIP3, ENSG00000237499, CITED2, ADAT2, ENSG00000257065, RPL31P29, ELMO1, ENSG00000235354, LINC-PINT, INSIG1,
INSIG1-DT, MTUS1, INTS9, HMBOX1, AP3M2, LINC00251, VCPIP1, C8orf44-SGK3, NBN, MIR4471, ENSG00000253669, SLA, ENSG00000279766, ENSG00000280326, MTAP, ENSG00000264545, UBE2R2, CLTA, GCNT1, GADD45G, ENSG00000289123, AL358781.1, LINC02846, OGT, SH2D1A,
LINC01409, ENSG00000291215, RNU5E-1, AL021155.5, ENSG00000288927, AC254633.1, ENSG00000226396, RPS15AP6, ENSG00000237329, DYNLT4, BTBD19, ENSG00000290041, IL23R, GFI1, TMED5, CCDC18, MIR760, BCAR3, AL049796.1, DPYD, RNPC3, RNPC3-DT, CHI3L2, DENND2D, PTPN22,
RNVU1-19, AC253572.2, RNVU1-4, RNVU1-31, RNVU1-7, ENSG00000206828, LINC00869, RN7SL473P, IL6R-AS1, ENSG00000203761, MRPL24, PRCC, AIM2, RCSD1, AL031733.2, AL136987.1, MDM4, IKBKE, FCMR, TRAF3IP3, RPS6KC1, EPRS1, TAF1A, TAF1A-AS1, ITPKB-IT1,
LOC105373289, ENSG00000229228, AL360006.1, LYST, AL645465.1, SMYD3, CDNF, HSPA14, MSANTD7, AL392046.1, ZNF33A, ZNF33B, LOC105378268, EGR2, JMJD1C, PSAP, IFIT3, BTAF1, CPEB3, MARCHF5, BTRC, MKI67, C10orf143, TRIM5, AC091564.6,
ENSG00000291143, LDHC, QSER1, OSBP, ENSG00000255139, PRDX5, TRMT112, CCDC88B, LOC102723878, C2CD3, PPME1, THAP12, GVQW3, AP003086.1, CREBZF, ENSG00000245552, IL10RA, ENSG00000289398, SENCR, ENSG00000255966, LINC02367, CLEC2D, CLEC12A, ENSG00000244573, ENSG00000290040,
ERGIC2, KIF21A, TWF1, PLEKHA8P1, ANO6, SCAF11, ENSG00000289046, EIF4B, ITGB7, RARG, SP1, NCKAP1L, SLC16A7, NUP107, LOC100507250, LINC02404, EEA1, VEZT, AC007513.1, APAF1, IKBIP, IGF1, SLC41A2, CRY1, AC078929.1,
SELPLG, SH2B3, GCN1, RPLP0, PXN-AS1, AC068790.2, ENSG00000256128, ENSG00000215483, FNDC3A, AL161421.1, ENSG00000285448, PRECSIT, PIP4P1, PNP, SUPT16H, LOC107984643, TRAJ17, TRAJ6, TRAJ5, ENSG00000280129, BCL2L2, HECTD1, SRP54, PPP2R3C, PRORP,
ENSG00000258790, ENSG00000289531, TIMM9, KIAA0586, ENSG00000289626, AC004828.1, MIDEAS, LINC02274, ZNF410, AHSA1, VIPAS39, ENSG00000275198, DGLUCY, AL135818.1, GPR68, ASB2, LINC01852, MGA, SPG11, TRIM69, ENSG00000259632, USP3, AC007950.2, SMAD3, FEM1B,
ENSG00000260657, CSK, SIN3A, IMP3, BCL2A1, IL16, AKAP13, ENSG00000279708, RN7SL363P, FURIN, ADAMTS17, IL32, NDE1, POLR3E, ENSG00000261045, APOBR, AC109460.4, ENSG00000289930, ZNF267, SIAH1, AC026470.2, GNAO1-DT, ENSG00000260828, ENSG00000280190, DYNLRB2,
ENSG00000259867, LINC01227, ENSG00000268804, PFN1, MIR6864, MIR6865, BACC1, ACADVL, DLG4, CHRNB1, ENSG00000181222, PER1, ELAC2, FLCN, ENSG00000264187, LOC101927018, ENSG00000263709, SLFN5, AC022916.1, ENSG00000289211, CCL5, CCL4, CASC3, WIPF2, ATP5MC1,
ENSG00000278863, DDX5, H3-3B, SEC14L1, CYTH1, MAFG-AS1, MILIP, SECTM1, ENSG00000288807, ENSG00000177337, ENSG00000262001, ZBTB14, ENSG00000263627, PTPN2, RNU6-316P, ENSG00000279397, AC114341.2, MIDN, GNA15-DT, NCLN, RPL36, HSD11B1L, MICOS13, P2RY11, ICAM1,
TRMT1, GTPBP3, MVB12A, AC010319.3, UBA2, AC092295.1, ZNF260, ZNF850, ZNF850-DT, SIRT2, NFKBIB, COQ8B, CARD8, CARD8-AS1, SNORD32A, VRK3, ZNF473, ENSG00000269181, ENSG00000249189, ZSCAN22, LOC105372480, ZNF446, AC012313.7, RNASEH1, RNASEH1-DT,
ENSG00000286905, LINC01871, ENSG00000236008, ID2, ID2-AS1, UBXN2A, PPP1CB, LOC100505774, CLIP4, AC109642.1, STON1-GTF2A1L, PPP3R1, PPP3R1-AS1, AAK1, PCBP1, C2orf42, MRPL53, TLX2, EIF2AK3, EIF2AK3-DT, ARID5A, ANKRD39, ACTR1B, LINC02611, IL18R1,
IL18RAP, AC011753.2, MIR4435-2HG, PAX8, LINC03124, MIR3679, RAB3GAP1, UBXN4, ZEB2, AC068196.1, AC006460.1, HSPE1, HSPD1, CFLAR, CASP8, SNORD70B, CD28, PIKFYVE, ENSG00000233143, TMBIM1, TUBA4A, RNU6-268P, ENSG00000230385, ENSG00000235013, PTMA,
SDCBP2, SNORD17, ENSG00000279164, NCOA3, SAMSN1, MIS18A, CLDN14-AS1, ENSG00000289221, PDXK, AL133493.2, UFD1, CDC45, GNB1L, RTL10, ENSG00000289960, NF2, RNU6-564P, AC004832.4, AC004832.5, ENSG00000231467, GTPBP1, LOC107985563, RANGAP1, CENPM, LOC124905134,
BHLHE40-AS1, ENSG00000272410, LINC00852, GHRLOS, CCDC174, ANKRD28, LRRFIP2, CXCR6, CCR5, MIR4271, GNAI2, ARF4, ENSG00000272146, AC138057.1, CEP15, PTPRG-AS1, ATXN7, FRMD4B, ENSG00000250562, NFKBIZ, CD96, ARHGAP31-AS1, TMEM39A, ADPRH, CHCHD6,
CDV3, AC096992.2, LOC101928105, ENSG00000289885, SLC33A1, ENSG00000284952, LOC105374174, KLHL6, BCL6, ENSG00000289331, ENSG00000290021, SDHAP1, UBXN7, NAA50P2, AC024560.4, RUBCN, ENSG00000249673, RNA5SP152, WDR1, CPEB2, RBPJ, DTHD1, PGCKA1, TMEM156, ENSG00000283156,
ENSG00000290817, UBA6, UBA6-DT, ANKRD17, ODAPH, G3BP2, USO1, SEC24D, ELF2, NDUFC1, NAA15, HPF1, MIR4276, AC122719.3, OTULINL, ENSG00000248693, CARD6, FBXO4, AC008875.3, AC008875.1, ENSG00000251131, AC034238.2, MAST4, ENSG00000229666, IQGAP2,
IQGAP2-AS1, ENSG00000250330, CHD1, ENSG00000224032, TNFAIP8, LINC02863, IL13, AC005355.1, MZB1, SPATA24, RNU5B-4P, VTRNA1-1, ENSG00000292256, ENSG00000249881, LARS1, SOX30, C5orf52, MIR3142HG, ENSG00000289702, LOC105377730, ENSG00000289170, MGAT1, MIR4645, ENSG00000271361, ENSG00000288612,
AL031123.5, RIOK1, CAGE1, AL133268.2, TRIM38, H1-1, H3C1, ENSG00000234816, H2BC3, H2AC6, H2BC4, ENSG00000291336, H2AC7, H2BC7, ENSG00000282988, H4C8, ENSG00000289447, ZSCAN31, HCG27, AL662844.4, TNF, ENSG00000204110, ENSG00000229559, PEX6, DNPH1,
HSP90AB1, RCAN2, IL17A, GSTA4, RN7SK, LINC02535, ZNF292, LOC124901355, AKIRIN2, MANEA, MANEA-DT, PRDM1, SCML4, CD164, AL359711.2, FYN, SGK1, AL596188.1, MIR3662, ENSG00000230533, PHACTR2, PLEKHG1, LINC02901, AL603783.1, GPR146,
TNRC18, AC092171.4, ENSG00000290091, RPA3, UMAD1, ENSG00000283549, ENSG00000288962, COA1, GTF2I, AC000065.2, ZCWPW1, MEPCE, DNAJC2, NAMPT, NAMPT-AS1, AC005050.3, HBP1, PNPLA8, LRRC4, MKLN1, AC083862.3, RNU6-1272P, TBXAS1, GIMAP3P, CDK5,
SLC4A2, LMBR1, MICU3, ENSG00000289225, PPP2R2A, AC009630.2, AC103724.3, POLB, CHRNB3, ATP6V1H, SDCBP, C8orf44, ENSG00000247570, ENSG00000253633, PTCSC1, PTK2, AC067930.3, DOCK8, DOCK8-AS1, PLGRKT, RANBP6, DENND4C, NFX1, KLF9, LINC01504,
ENSG00000285907, LOC101927847, ENSG00000233081, NINJ1, AL133477.3, CUTALP, GPRACR, P2RY8, AP1S2, RNU6-202P, AC232271.1, CCNB3, SNX12, CHIC1, MAP2K4P1, FTX, AL035427.1, AL035427.2, LINC00892, CD40LG, MIR3202-1, MIR3202-2, ENSG00000286009, KDM5D, KDM5D-DT,
EIF1AY, TTTY10, TNFRSF14, ENSG00000238164, RPL22, PLEKHG5, PARK7, RERE, ENO1, ENO1-AS1, CA6, MIIP, DHRS3, CASP9, ZBTB17, RNU1-1, AL137802.2, SDHB, HNRNPR, GRHL3, MIR6731, ARID1A, ENSG00000290006, PIGV, SYTL1,
AL353622.2, SESN2, YTHDF2, ENSG00000289291, PTP4A2, RBBP4, TSLIG1, C1orf216, AGO3, MED8, SZT2, RNU5F-1, RNU5D-1, KIF2C, AKR1A1, GPBP1L1, TMEM69, MKNK1, STIL, FAF1, RNA5SP48, TUT4, ZYG11B, NDC1, JUN,
ENSG00000290013, USP1, PGM1, LINC01758, ZRANB2, RABGGTB, SNORD45C, PIGK, ENSG00000289212, AC103591.3, ENSG00000284882, LINC01555, DNAI3, LMO4, DIPK1A, ENSG00000289544, CNN3, CDC14A, KCNA2, DDX20, LOC101928718, MIR4256, SLC16A1, ENSG00000226419, DCLRE1B,
AP4B1, SIKE1, CD58, TRIM45, MAN1A2, TENT5C, TENT5C-DT, PHGDH, ZNF697, SEC22B, NBPF8, RNVU1-26, ENSG00000290121, RNVU1-2A, LOC124904613, RNVU1-8, BCL9, RNVU1-21, MIR5087, H2AC20, H2BC21, ANP32E, RPRD2, ENSG00000203804, GABPB2,
CDC42SE1, PIP5K1A, S100A10, AL450992.1, GATAD2B, LOC101928059, HAX1, IL6R, PMVK, AL451085.1, SHC1, CKS1B, MSTO1, AL353807.2, GON4L, SYT11, GLMP, ENSG00000289593, DCAF8, DCAF8-DT, AL121985.1, LY9, ENSG00000228917, DUSP12, LRRC52-AS1,
RPS2P10, BLZF1, NME7, SCYL3, FMO4, METTL13, PRDX6-AS1, DARS2, CENPL, CACYBP, LOC105371622, MRPS14, COP1, ENSG00000236021, RALGPS2, ENSG00000273062, TOR3A, QSOX1, LHX4, RGS8, APOBEC4, RGL1, EDEM3, RGS18, ASPM,
PTPN7, SYT2, BTG2, BTG2-DT, ATP2B4, RBBP5, PM20D1, MAPKAPK2, C1orf116, CD55, ENSG00000224260, RNU5A-8P, RCOR3, AC092803.1, AC092803.4, ENSG00000228536, BROX, COQ8A, H2BC27P, AL160004.1, MIR1182, ENSG00000224436, RN7SL299P, AL161640.1, ENSG00000289057,
LINC02961, LINC01348, LGALS8, LGALS8-AS1, CHRM3-AS2, AKT3, LARP4B, CALML3, AL732437.1, ENSG00000242147, FBH1, ANKRD16, PFKFB3-AS1, ENSG00000238266, LINC00706, ENSG00000285845, SFMBT2, CELF2, UPF2, VIM, ENSG00000279631, EPC1, RNU7-77P, ZNF37A, ENSG00000283930,
HMGB1P50, PALD1, ASCC1, ANAPC16, DNAJC9, DNAJC9-AS1, ENSG00000288559, MSS51, TSPAN14, ATAD1, CFL1P1, ANKRD22, STAMBPL1, FAS, ACTA2, ENSG00000275693, MYOF, ENSG00000270099, ZNF518A, AC021037.1, SLC25A28, ENSG00000260475, AC010789.2, PPRC1, NOLC1,
BORCS7, ENSG00000270316, AL358790.1, ITPRIP, FHIP2A, EIF3A, ENSG00000289126, TIAL1, ATE1, AC063960.1, AL589787.2, LINC00601, GLRX3, TUBGCP2, ZNF511, SCART1, RIC8A, MIR6743, HRAS, PHRF1, PNPLA2, PHLDA2, AC131971.1, LINC02709, IRAG1-AS1,
TEAD1, C11orf58, NCR3LG1, AC124798.2, TSG101, ENSG00000289499, BBOX1, CCDC34, CD59, ENSG00000284969, PRR5L, ENSG00000255109, AC044839.2, LOC101928894, MADD, MIR3161, ZFP91, ENSG00000255073, ENSG00000280010, PATL1, PRPF19, ENSG00000257052, RNU6-933P, TMEM138, CYB561A3,
LBHD1, UQCC3, TAF6L, AP001160.2, NXF1, WDR74, RNU2-2, SLC25A45, ENSG00000290057, ENSG00000289259, ENSG00000290061, MALAT1, AP000769.2, NPAS4, ENSG00000256349, RBM14, RBM14-RBM4, PC, KDM2A, FADD, NADSYN1, RNF121, XNDC1N, XNDC1N-ZNF705EP-ALG1L9P, NUMA1,
LRRC51, LRTOMT, CLPB, FCHSD2, INTS4, PRCP, DDIAS, PCF11, ENSG00000254699, CTSC, MAML2, ENSG00000270868, TMEM123, TMEM123-DT, CASP4LP, ATM, ZC3H12C, ZW10, AP002755.1, RBM7, C11orf71, ENSG00000255663, RPS25, TRAPPC4, ENSG00000283704,
TRIM29, LOC124902828, OR10S1, DDX25, PUS3, ARHGAP32, ENSG00000289223, PRDM10, SNX19, RAD52, ERC1, AC004803.1, TSPAN9, CRACR2A, ENSG00000283138, CCND2, ENSG00000285901, VAMP1, CHD4, ENSG00000285238, P3H3, TPI1, RPS20P29, NECAP1, ENSG00000279865,
M6PR, ENSG00000231503, LINC00987, LOC105369728, ENSG00000291107, AC091814.1, CLEC2A, APOLD1, PIK3C2G, AC022509.4, ENSG00000255968, ITPR2, ENSG00000256056, ABCD2, AMIGO2, PCED1B, AC074029.3, DDX23, TUBA1A, RACGAP1, BIN2, KRT6C, AAAS, ATP5MC2, DGKA,
RPS26, AC034102.3, PA2G4, AC034102.6, PAN2, STAT2, STAT6, AGAP2, USP15, MIR6125, MIRLET7IHG, AC048341.2, XPOT, TBK1, AC135279.4, ENSG00000288665, CAND1, IFNG, MDM2, ENSG00000289283, GLIPR1L2, GLIPR1, TMTC3, CEP290, DUSP6,
LINC01619, MIR5700, FGD6, LINC02410, ARL1, HSP90B1, TTC41P, MIR3652, TDG, UQCC6, ENSG00000288744, TXNRD1, CHST11, C12orf75-AS1, AC011595.2, CORO1C, SSH1, ALKBH2, MVK, MMAB, ATP2A2, ENSG00000289311, TRAFD1, PTPN11, OAS1,
PRKAB1, PRKAB1-AS1, BICDL1, RNU4-2, RNF10, LOC128071547, MLEC, AC069234.1, OASL2P, ENSG00000279001, P2RX4, ORAI1, LINC01089, ENSG00000280138, SNRNP35, GTF2H3, EIF2B1, AC068790.5, NOC4L, DDX51, ZNF140, ENSG00000279065, SKA3, MRPL57, MICU2,
PAN3, USPL1, HMGB1, ALOX5AP, N4BP2L2, ENSG00000234535, UFM1, KBTBD7, NAA16, ENSG00000280060, AL138963.4, LCP1, SUCLA2, NUDT15, EBPL, DLEU2, AL137060.3, CKAP2, CKAP2-DT, KLF12, ENSG00000178734, MYCBP2-AS1, MYCBP2, LOC127898562, RBM26,
RBM26-AS1, NDFIP2, NDFIP2-AS1, AL355481.1, ENSG00000289878, ENSG00000218502, TM9SF2, NALCN-AS1, MIR8073, METTL17, TRAV19, LOC100419912, TRAV25, TRAJ30, TRAJ29, TRAJ23, TRAJ22, TRAJ21, TRAJ20, TRAJ19, TRAJ18, PRMT5, PRMT5-DT, SLC7A8, RNU6-1138P,
THTPA, TINF2, ENSG00000289979, NUBPL, ENSG00000257155, AL352984.1, ENSG00000258704, NFKBIA, PRPF39, PRPF39-DT, RPS29, RN7SL1, KLHDC2, VCPKMT, PYGL, GMFB, AL158801.3, LOC101927690, TMEM260, PSMA3, ARID4A, PSMA3-AS1, JKAMP, L3HYPDH, PPM1A,
AL139022.2, RDH11, SIPA1L1, ZFYVE1, COQ6, FAM161B, NPC2, ISCA2, TTLL5, ERG28, LINC02288, POMT2, GSTZ1, ADCK1, LINC02328, SPATA7, FOXN3, ENSG00000287663, RPS6KA5, DDX24, IFI27L1, AL356017.1, PAPOLA, ENSG00000260806, AL158800.1,
WARS1, PPP2R5C, ENSG00000259088, MARK3, KLC1, IGHVII-26-2, IGHV1-45, FMN1, EMC4, ZNF770, ENSG00000280396, LOC105370777, LOC105376713, MIR626, VPS39, ENSG00000261002, SHC4, EID1, DTWD1, FAM227B, ATP8B4, AC084756.1, TRPM7, LOC128092252, RPL32P30,
TIPE3, RPS13P8, MYO5A, ARPP19, ENSG00000259513, RAB8B, HERC1, CSNK1G1, AC069368.2, RNU5B-1, SNAPC5, MIR4512, ENSG00000259347, AAGAB, IQCH, MAP2K5, MAP2K5-DT, CALML4, ENSG00000289525, MYO9A, SENP8, MIR4513, ULK3, PRMT2IP, AC105020.6,
FBXO22, ENSG00000259474, HYKK, FAH, ENSG00000289703, WHAMM, SEC11A, AEN, ISG20, MFGE8, RNU7-195P, IDH2, ENSG00000259685, AC021422.1, AC106028.2, AC106028.4, LUC7L, CRAMP1, IFT140, NUBP2, SPSB3, TBL3, ENSG00000277602, NTHL1, TSC2,
ZG16B, FLYWCH1, PAQR4, OR1F2P, LINC00921, ENSG00000290183, NAA60, ENSG00000263212, TFAP4, CDIP1, MGRN1, CLEC16A, LYRM1, DCUN1D3, ERI2, IL21R, ENSG00000198106, ENSG00000289029, TBX6, TBC1D10B, ITGAL, MIR762HG, MIR4519, STX4, AC026471.4,
HDIP1, ENSG00000260450, RPGRIP1L, FTO, MT1X, ENSG00000259827, NUP93, CFAP69P1, KIFC3, LOC388282, ENSG00000246898, TK2, CIAO2B, CES2, PLEKHG4, EDC4, ZNF19, ENSG00000279591, GLG1, MON1B, LOC112268165, AC027279.1, MAF, AC009159.1, CENPN,
MBTPS1, ENSG00000260018, BANP, MVD, SNAI3-AS1, ANKRD11, ANKRD11-AS2, TRPV3, PSMB6, DERL2, MIS12, TMEM95, AC026954.3, ENSG00000262492, MIR4521, NCOR1, ENSG00000290056, PEMT, AC020558.1, ALKBH5, ENSG00000262681, SPECC1, TNFAIP1, IFT20, SPAG5,
ENSG00000227543, PHF12, SSH2, AC023389.1, EVI2B, NF1, ENSG00000265118, AC079336.1, AC079336.4, ENSG00000279781, AC004223.2, SLFN12L, CCL3-AS1, ENSG00000275613, MIR4734, AC006449.6, ZPBP2, ORMDL3, LRRC3C, AC090844.2, LOC105371773, KRT10, KRT16, KRT17, ENSG00000278954,
KLHL11, CNP, STAT3, AC100793.2, ENSG00000279602, TMEM101, ACBD4, SKAP1-AS2, HOXB3, HOXB4, HOXB9, ZNF652, PHB1, ANKRD40, ENSG00000262408, MKS1, LPO, LOC105371841, RAD51C, TEX14, IGBP1C, TRIM37, LOC124904039, RNU6-450P, ENSG00000267318,
AC005803.1, ENSG00000256826, CEP95, AMZ2P1, AXIN2, ENSG00000279361, AMZ2, AC005332.1, MAP2K6, KCTD2, SNHG20, SCARNA16, MIR6516, LOC112268198, AC111170.1, ENSG00000267676, PGS1, BAHCC1, LINC01970, USP14, THOC1, ENSG00000263884, YES1, VAPA, NAPG,
ENSG00000267199, ENSG00000260302, TTC39C, AC007996.1, PSTPIP2, ATP5F1A, ENSG00000267764, SMAD7, SMAD4, ENSG00000289868, TCF4, WDR7, TXNL1, AC022726.2, KDSR, KDSR-DT, SERPINB13, TMX3, CD226, RBFA, TXNL4A, AC090360.1, TMEM259, RNU6-2, ABHD17A,
AP3D1, OAZ1, ENSG00000273734, SLC39A3, ENSG00000267001, ZNF554, AC004637.1, EEF2, ENSG00000290068, ALKBH7, TNFSF9, TNFSF14, SH2D3A, PNPLA6, ZNF558, MBD3L1, AC008734.2, AC011511.3, DNM2, MIR638, SMARCA4, ZNF653, ENSG00000267477, TNPO2, IER2,
AC011446.3, YJU2B, ADGRE2, RASAL3, ARRDC2, IL12RB1, ELL, COPE, DDX49, FFAR3, LINC01531, KMT2B, ENSG00000280194, ZNF383, ZNF570, ZNF569, TSLIG3C, ENSG00000267375, HNRNPL, ENSG00000288919, RAB4B, ENSG00000171570, GSK3A, ENSG00000279539, CEACAM1,
ZNF575, ZNF226, AC138470.2, ZNF235, ENSG00000288773, EML2-AS1, SYMPK, FOXA3, IRF2BP1, LOC93429, IGFL2-AS1, AP2S1, NPAS1, LIG1, ZSWIM9, ODAD1, TMEM143, GRWD1, AC026803.2, DKKL1, RRAS, TBC1D17, AKT1S1, IL4I1, ATF5,
NUP62, NKG7, MBOAT7, TSEN34, ENSG00000237955, DNAAF3, SYT5, HSPBP1, ZBTB45, AC017076.1, LOC101929510, ITGB1BP1, CPSF3, TAF1B, GRHL1, LOC105373422, SLC66A3, ATAD2B, ASXL2, ADGRF3, MAPRE3, CCDC121, GPN1, BABAM2, RBKS,
FOSL2, AC104695.3, YPEL5, LBH, LINC03063, CYP1B1-AS1, GALM, SRSF7, GEMIN6, MAP4K3-DT, ENSG00000227028, AC010883.3, ERLEC1, ENSG00000115239, ENSG00000237887, CCDC88A, EFEMP1, ENSG00000233723, MDH1, WDPCP, LINC02579, ACTR2, SPRED2, VTRNA2-2P, MCEE,
MPHOSPH10, DYSF, INO80B, INO80B-WBP1, KDM3A, ENSG00000233999, ENSG00000204685, NCAPH, LOC105373496, EIF5B, AC007278.1, MIR4435-2, SLC30A6P1, PSD4, SLC35F5, AC104653.2, TSN, AC068282.2, GPR148, FAM168B, R3HDM1, ZRANB3, MCM6, DARS1-AS1, LRP1B,
ENSG00000231758, LINC01911, ENSG00000228236, GORASP2, NFE2L2, PRKRA, PJVK, ITGA4, AC006460.2, AC005540.1, HECW2-AS1, HECW2, CCDC150, ENSG00000282836, HSPE1-MOB4, ENSG00000287299, NIF3L1, PPIL3, ALS2, SNORD70, ENSG00000229647, MREG, AAMP, PNKD, USP37,
CNOT9, CRYBA2, ANKZF1, ATG9A, DNAJB2, STK11IP, AC009955.2, DOCK10, MIR4439, RHBDD1, ENSG00000290086, ENSG00000289157, COPS7B, PDE6D, AC112721.2, SCLY, IDH3B, ENSG00000228293, UBOX5, FASTKD5, ADISSP, AP5S1, SMOX, RASSF2, AL121890.5,
ENSG00000224711, JAG1, AL158042.1, DSTN, SNX5, MGME1, ZNF133, CFAP61, CRNKL1, XRN2, AL117332.1, NXT1, ENSG00000234832, ENTPD6, HM13, HM13-AS1, KIF3B, ENSG00000287850, EIF2S2, XPOTP1, PROCR, RAB5IF, SYS1, SYS1-DBNDD2, RNU6ATAC38P,
ZNF335, ELMO2, STAU1, LINC01270, ZNF217, RTF2, RAE1, ZBP1, HSPA13, MIR155HG, ATP5PF, GABPA, AP001596.1, CYYR1-AS1, ENSG00000232855, ITSN1, CRYZL1, ENSG00000249209, RUNX1-AS1, DYRK1A, ENSG00000205622, COL18A1-AS2, DIP2A, ENSG00000289421, ADA2,
PEX26, AC016027.1, ENSG00000288683, RNY1P9, IGLC2, HPS4, SRRD, Z99774.1, MIATNB, ENSG00000275942, ENSG00000276991, AL020994.1, PITPNB, TTC28-AS1, ENSG00000277460, LIF, LIF-AS2, PES1, TCN2, EIF4ENIF1, AL096701.4, Z82244.2, MYH9, EIF3D, PVALB,
Z82185.1, IL2RB, GCAT, Z98749.1, DDX17, APOBEC3H, RPL3, SNORD43, SGSM3, ENSG00000182257, ENSG00000241990, TRMU, NCAPH2, ENSG00000273272, ENSG00000289947, ITPR1, ITPR1-DT, BHLHE40, HRH1, TMEM40, RBSN, ENSG00000289750, ENSG00000226441, TBC1D5, LOC105376975,
KAT2B, RPL15, NKIRAS1, NGLY1, OXSM, RNA5SP127, RPSAP11, DLEC1, CSRNP1, AC092053.2, LOC105377035, AC092053.6, EIF1B, ENTPD3-AS1, CTNNB1, TRAK1, C3orf86P, CCR2, NBEAL2, SMARCC1, ARIH2, ARIH2OS, MIR5787, WDR82, DCP1A,
CABYRP1, DNASE1L3, MAGI1-AS1, FOXP1, GBE1, NIT2, ABI3BP, TRMT10C, ZBTB11, ZBTB11-AS1, MYH15, QTRT2, CCDC191, LOC124909412, ARHGAP31, POGLUT1, CD80, PLA1A, FBXO40, RNU4-62P, RN7SL172P, HCLS1, PARP9, DTX3L, MIR6825,
ABTB1, DNAJB8, UBA5, KY, STAG1, STAG1-DT, IL20RB, PIK3CB, AC117383.1, U2SURP, U2SURP-AS1, SLC9A9, LINC01998, GPR171, MBNL1, MBNL1-AS1, P2RY1, AC117394.2, KPNA4, KRT8P12, GOLIM4, AC069243.1, RPL22L1, TNIK, ENSG00000279673,
FNDC3B, PIK3CA, PIK3CA-DT, ACTL6A, ENSG00000241098, KLHL24, YEATS2, ABCC5-AS1, ABCF3, LIPH, ENSG00000214145, ENSG00000288979, LOC124909475, AC069213.1, RNF168, PIGX, CEP19, AC139887.1, NOP14, GRK4, AFAP1, SLC2A9-AS1, STIM2, STIM2-AS1, ENSG00000288940,
UBE2K, LINC02265, CORIN-AS1, HOPX, EPHA5, EPHA5-AS1, LOC124900175, RNU6-520P, RUFY3, COX18, NUP54, ENSG00000286074, MRPL1, LOC101928893, ANTXR2, PRDM8, LIN54, COPS4, COQ2, HELQ, MRPS18C, ABRAXAS1, MAPK10, PTPN13, ENSG00000284968,
ABCG2, HERC6, AC019131.1, UBE2D3, ENSG00000246560, PAPSS1, HADH, CYP2U1-AS1, OSTC, AP1AR, ENSG00000260526, CAMK2D, ENSG00000291201, TNIP3, IL21-AS1, IL21, TUBAP10, LINC02615, AC096763.1, IL15, USP38, USP38-DT, SMARCA5, ARHGAP10, NR3C2,
RPS3A, TMEM154, PPID, PSME2P3, NEK1, CLCN3, SAP30, SAP30-DT, FBXO8, CEP44, HPGD, ENSG00000251584, NEIL3, IRF2, IRF2-DT, AC099343.4, FRG1, FRG1-DT, CLPTM1L, ENSG00000286388, ANKH, ENSG00000272057, RNA5SP180, LOC646012, LOC124900196,
SELENOP, NIM1K, HMGCS1, EMB, ARL15, ENSG00000288957, GZMA, IL31RA, AC008914.1, LOC101928505, PDE4D, PART1, ENSG00000273701, ENSG00000275634, LOC105378998, KIF2A, ENSG00000288643, SREK1, AC025442.1, TNPO1, ENSG00000248930, ENSG00000249293, HMGCR, AC008897.2, ARSB,
HOMER1, LOC124901013, FAM151B, FAM151B-DT, XRCC4, TMEM167A, RASA1, ENSG00000287447, SLF1, KIAA0825, AC025766.1, ENSG00000250362, AC009126.1, ST8SIA4, ENSG00000289912, PAM, GIN1, PPIP5K2, FBXL17, ENSG00000286503, MAN2A1, NREP, DMXL1, ENSG00000249494, SNCAIP-AS3,
CEP120, ENSG00000249312, TH2LCRR, SEC24A, MATR3, APBB3, SLC35A4, MIR6831, HARS2, HARS1, AC005618.1, NDFIP1, ARHGAP26, YIPF5, KCTD16, AC011374.1, GALNT10, CLINT1, RNF145, PWWP2A, LINC01366, FBXW11, ENSG00000288799, CPLX2, THOC3,
ARL10, NSD1, CANX, HMGB3P22, ENSG00000219993, SMIM13, NEDD9, LOC101928253, ENSG00000234261, JARID2, DTNBP1, ENSG00000232947, ENSG00000289863, CARMIL1, H4C1, H2BC5, ENSG00000289117, H3C4, POM121L2, H4C11, H3C12, ZSCAN16-AS1, ENSG00000289467, ENSG00000290051, PRR3,
GNL1, PPP1R10, LINC00243, LTB, ATF6B, RNF5, AGPAT1, TAPBP, KIFC1, ITPR3, DEF6, ARMC12, ENSG00000232909, CCND3, TRERF1, MAD2L1BP, GTPBP2, GCLC, DST, PTP4A1, SCAT8, OGFRL1, CGAS, MTO1, SLC17A5,
CDC50A, TMEM30A-DT, PHIP, AL356776.2, ME1, SNX14, LYRM2, ASCC3, ENSG00000260000, SNX3, ENSG00000286562, SESN1, CEP57L1, REV3L, TRAF3IP2-AS1, ENSG00000226440, ENSG00000281613, DSE, TSPYL1, CEP85L, MAN1A1, AL078600.1, GJA1, HSF2, LAMA2,
MIR548AJ1, TAAR4P, MAP3K5-AS1, IFNGR1, ABRACL, TXLNB, LINC01625, LOC102723690, HIVEP2, PLAGL1, STX11, STXBP5-AS1, ENSG00000217824, DCPH1, RMND1, SYTL3, TAGAP, ENSG00000288845, IGF2R, AL590302.1, LOC101929460, PSMB1, TBP, SUN1, ZFAND2A,
ZFAND2A-DT, GNA12, C1GALT1, AC006042.1, SCIN, CRPPA, SNX13, ENSG00000279048, ITGB8, STEAP1B-AS1, IGF2BP3, ENSG00000234999, SEPTIN7, SEPTIN7-DT, ANLN, MATCAP2, AOAH, TRGV2, PSMA2, MRPL32, ENSG00000256646, TMED4, AC004938.2, IKZF1, ENSG00000289177,
GTF2IRD1P1, BAZ1B, TBL2, ELN-AS1, RCC1L, CCDC146, ENSG00000214439, ENSG00000291121, FGL2, TMEM243, SRI, AC003991.1, ENSG00000105793, ENSG00000280440, VPS50, BET1, COL1A2-AS1, ENSG00000231170, SDHAF3, ASNS, LMTK2, MCM7, TRIP6, MIR6875, FBXL13,
ARMC10, ENSG00000228393, SLC26A4, ENSG00000226965, IFRD1, LOC128031837, ENSG00000288640, CAV2-DT, ING3, ENSG00000289434, AC016831.5, EXOC4, TMEM140, AC083862.2, MIR6509, LUC7L2, FMC1, FMC1-LUC7L2, KDM7A, KDM7A-DT, SSBP1, WEE2-AS1, TRBV13, TRBVB, TRBJ2-4,
TRBJ2-5, TRBJ2-6, TRBJ2-7, ENSG00000290099, TRBC2, ZNF767P, TRPC6P3, ENSG00000214106, AC087269.3, TDH-AS1, CTSB, PTK2B, LINC02209, PLEKHA2, ADAM9, TM2D2, ANK1, ENSG00000289514, ENSG00000271938, ENSG00000289603, THAP1, ENSG00000286837, FNTA, BRIX1P1, LYPLA1,
RNU6ATAC32P, RDH10, RPL7, UBE2W, ENSG00000258677, ENSG00000286113, ELOC, TMEM70, MRPS28, WWP1, WWP1-AS1, PIP4P2, OTUD6B, OTUD6B-AS1, FSBP, VIRMA, VIRMA-DT, CFAP418, CFAP418-AS1, MTERF3, RPL30, ENSG00000288752, RNF19A, AP003472.2, MAL2,
TMEM65, TRIB1, ENSG00000253111, CCAT2, LOC105375754, CASC11, LOC124902027, TMEM71, MIR7848, ST3GAL1, ENSG00000261220, ZFAT, CHRAC1, DENND3-AS1, ENSG00000204791, SCRT1, AL158832.1, SMARCA2, PUM3, ENSG00000289552, CD274, RIC1, INCR1, GLDC, AL135923.1,
PLIN2, IFT74, PLAA, AL589642.2, AQP3, ATOSB, CCDC107, RMRP, CREB3, TLN1, MIR6853, TOMM5, ENSG00000256966, ZFAND5, ENSG00000288865, LOC101927234, TMC1, NMRK1, TLE4, TLE1-DT, UBQLN1, UBQLN1-AS1, AGTPBP1, NAA35, ERCC6L2-AS1,
ERCC6L2, CDC14B, SEC61B, ALG2, TEX10, FKTN, FKTN-AS1, ZNF483, ENSG00000259953, SUSD1, ENSG00000225513, HSDL2, FKBP15, TRIM32, ASTN2, PHF19, TRAF1, OR1J1, ZBTB43, SPTAN1, ENSG00000288924, ABL1, LOC128092248, RAPGEF1, SETX,
RALGDS, REXO4, MT-ND3, MT-ND4, MT-CO3, MT-TG, MT-TR, MT-ND4L, MT-TH, MT-TS2, CSF2RA, CD99, TBL1X, SHROOM2, ENSG00000289959, PIGA, CLTRN, ENSG00000285602, CA5BP1, XK, GPR34, AC231533.1, PQBP1, TIMM17B, GPKOW,
FOXP3, TSR2, UBQLN2, MSN, RLIM, CENPI, GLA, HNRNPH2, ALG13, WDR44, ENSG00000232054, EMD, RAB39B, ENSG00000114374, DDX3Y
